Organism: Arabidopsis thaliana
Source: Gene Ontology annotations
Aspect: molecular function
Evidence codes: IDA direct assay; IEA electronic annotation; ISS sequence or structural similarity

Genes annotated directly (3):
- AT3G49210 (O-acyltransferase (WSD1-like) family protein): enables, IDA PMID:30729606; IEA
- AT5G12420 (O-acyltransferase (WSD1-like) family protein): enables, IDA PMID:30729606; IEA
- WSD1 (O-acyltransferase (WSD1-like) family protein): enables, IDA PMID:18621978; IEA

Genes annotated directly: enables, IEA (11):
AT5G55370 AT1G34490 AT5G55320 AT5G51420 AT1G34520 AT5G55340 AT5G55380 AT5G55360 AT1G34500 AT5G55350 AT5G55330

Genes annotated directly: enables, IEA; ISS (8):
AT2G38995, AT5G16350, AT5G53380, FOP1, AT3G49190, AT1G72110, AT3G49200, AT5G22490

GO term: long-chain-alcohol O-fatty-acyltransferase activity
Catalysis of the reaction: a long-chain-alcohol + acyl-CoA = a long-chain ester + CoA.
Identifier: GO:0047196
Synonyms: wax ester synthase activity
Parent terms: is a acyltransferase activity, transferring groups other than amino-acyl groups
